Regulatory T (Treg) cell, Undefined, MC38 tumor
Mus musculus, CellMarker 2.0

Papers: STARTRAC analyses of scRNAseq data from tumor models reveal T cell dynamics and therapeutic targets. The Journal of experimental medicine 2021 (PMID 33900375)
Tissue: Undefined
Condition: MC38 tumor

Marker genes (6):
- Foxp3 (forkhead box P3): experiment (PMID 33900375)
- Ctla4 (cytotoxic T-lymphocyte-associated protein 4): experiment (PMID 33900375)
- Cnot6 (CCR4-NOT transcription complex, subunit 6): reported as CCR4; experiment (PMID 33900375)
- Ccr8 (C-C motif chemokine receptor 8): experiment (PMID 33900375)
- Il2ra (interleukin 2 receptor, alpha chain): experiment (PMID 33900375)
- Tnfrsf4 (tumor necrosis factor receptor superfamily, member 4): experiment (PMID 33900375)
